Organism: Sus scrofa
Source: Gene Ontology annotations
Aspect: biological process
Evidence codes: IEA electronic annotation; ISS sequence or structural similarity

Genes annotated directly (4):
- CYP8B1 (cytochrome P450 family 8 subfamily B member 1): involved in, ISS
- ENPP7 (ectonucleotide pyrophosphatase/phosphodiesterase 7): involved in, IEA
- LPCAT3 (lysophosphatidylcholine acyltransferase 3): involved in, IEA
- SOAT2 (sterol O-acyltransferase 2): involved in, IEA

GO term: positive regulation of intestinal cholesterol absorption
Any process that activates or increases the frequency, rate or extent of uptake of cholesterol into the blood by absorption from the intestine.
Identifier: GO:0045797
Synonyms: up regulation of cholesterol absorption; up-regulation of cholesterol absorption; upregulation of cholesterol absorption
Parent terms: is a regulation of intestinal cholesterol absorption; is a positive regulation of intestinal lipid absorption
Regulates: positively regulates intestinal cholesterol absorption
